Organism: Rattus norvegicus
Source: miEAA, GO Annotations indirect mature

microRNAs (4):
rno-miR-133a-3p, rno-miR-133b-3p, rno-miR-26b-5p, rno-miR-30c-5p

microRNA set: positive regulation of G0 to G1 transition (GO:0070318)
